Phenotype: abdominal basiconical sensillum dbd
Species: Drosophila melanogaster
Database: FlyBase phenotype annotations (phenotypic class, or the anatomical structure affected)

Genes whose perturbation gives this phenotype (1):
- robo1 (roundabout 1): robo1<1> PMID:12526771
